GMEB2 (glucocorticoid modulatory element binding protein 2)
Homo sapiens, ChEA3 tissue library, skin

Content: genes co-expressed with the factor in samples of this tissue

Co-expressed genes (300):
ZNF653, NELFB, STRN4, ZNF787, ATXN7L3, KLC2, UPF1, YKT6, SGTA, KLF16, HSF1, RALY, REXO1, HIRA, VPS37C, SENP3, FLII, TPD52L2, SCAF1, FZR1, U2AF2, TRAF7, RAB35, PSMD3, SF3A2,
PTBP1, UBE2J2, MTA2, BAG6, STARD3, PPP6R1, DLST, KCTD5, CLPTM1L, NACC1, ZNF777, ZMYND19, FKBP8, AXIN1, SCRIB, CDK16, PES1, TSSK6, LEMD2, IRAK1, BAHD1, MAPKAPK2, DAZAP1, ZNF598, LONP1,
ARHGEF18, LLGL1, LSM14B, DCAF15, GNB2, DVL1, PTPA, RANGAP1, GTF2H4, NDOR1, VARS1, ZNF205, RAB5C, ATXN2L, TMEM250, FBXL19, CHMP1A, GSK3A, RIC8A, DDX54, DNAJC5, PRRC2A, PITPNM1, KHSRP, E2F4,
MID1IP1, PFN1, APH1A, SRC, MTA1, ZDHHC18, MGAT4B, SLC75A1, CIZ1, TRABD, CHTF8, DOHH, MAF1, HGS, LRFN4, DGKZ, PLXNB2, ZNF865, FPGS, SART1, CSNK1G2, CARM1, ADRM1, CEP170B, CLUH,
SBF1, SMARCB1, WDR5, HDGF, AP2A1, BSG, ARHGDIA, ELK1, TNFRSF12A, NSMF, RBM42, HOMER3, TMEM184B, RPS6KA4, VASP, ATAD3A, BCAR1, MAP7D1, SZRD1, STK11, RNF126, CDC34, TMEM259, CACTIN, DHX37,
UBA1, ZC3H3, ERF, DAPK3, GANAB, BTBD2, VAV2, NCLN, FAAP100, CNOT3, EIF4G1, GTPBP6, LRRC59, TSSK5P, FSCN1, TOMM40, SYMPK, TBL3, PRKCSH, P4HB, UBE2M, NEURL4, SLC52A2, MAP2K2, CALM3,
INO80E, SEC61A1, CAPN15, BCL2L1, DHX34, SF3A1, THOP1, PRPF19, TAF6L, TRIP10, POLDIP2, SLC1A5, EVI5L, AKT1S1, RHOT2, FXR2, RAB1B, AGRN, ABHD16B, MTCH1, LMNB2, USP5, PPAN, CCAR2, CORO1B,
TRIM28, XAB2, RABL6, COPE, ZBTB45, GNB1, PPP1R14B, EIF5A, WIZ, NMT1, INTS5, MED25, GIPC1, AAMP, DRAP1, KCTD17, ENTR1, NFE2L1, AKT1, ISY1-RAB43, PLCB3, PTPN23, EPHB4, TSPAN17, WDR18,
OGFR, LRRC73, HYOU1, TTLL12, BCR, CLPTM1, B4GALT2, NFKBIL1, PIEZO1, MAFG, JOSD1, SCYL1, CNOT12, PEX5, CDC37, PFKL, PPP4C, UBN1, EFHD2, GRK6, SF1, SLC2A4RG, WDR45B, TRAF4, UBALD1,
SNAPC2, TELO2, RAVER1, CAPN1, TRPC4AP, SMG5, LRP5, CFL1, EEF2, PCNX3, INTS1, UBE2Z, CASKIN2, PPP5C, ANAPC2, VCP, STUB1, RELA, GLYR1, MED24, CANT1, STX5, NECTIN2, MOGS, SREBF2,
RAD23A, RELL2, TMUB1, TAOK2, PDAP1, OPLAH, CIC, GNL1, SIN3B, TCF3, SMARCD1, EDC4, SLC3A2, SPINDOC, ZNF282, TLE5, IMPDH1, GNA11, SND1, NOMO1, ADAM15, PTGES2, CDC42EP1, DPP3, MARK4,
SHC1, PPP2R5B, ATP13A2, RCC1L, CDH24, PVR, ZC3H7B, PWWP2B, PACSIN3, RNF40, PPP1R26, TUFM, ZDHHC5, MICALL1, FLNA, OGDH, CHMP4B, EPHA2, IRF2BP1, DDRGK1, PLEKHM2, CSNK1D, DGCR2, PAQR4, TMED9
